# angiomyolipoma

Organism: Caenorhabditis elegans
Source: Alliance of Genome Resources disease annotations
Evidence codes: IEA electronic annotation

A cell type benign neoplasm that is primarily located in the kidneys but may be found in the lungs, liver or other organs and is derived from perivascular epithelioid cells.

Associated genes (2):
- sta-1 (Signal transducer and activator of transcription 1): marker via orthology, IEA based on STAT1 (Hsa), STAT3 (Hsa)
- daf-18 (Phosphatidylinositol 3,4,5-trisphosphate 3-phosphatase and dual-specificity protein phosphatase daf-18): marker via orthology, IEA based on PTEN (Hsa)

Further genes annotated to more specific terms (1):
- let-363 (Target of rapamycin homolog)

Identifier: DOID:3314
Synonyms: angiomyolipomas
Parent terms: is a cell type benign neoplasm; is a perivascular epithelioid cell tumor; is a Adipose Tissue Neoplasms
Child terms with annotated genes: kidney angiomyolipoma (1)
